Organism: Rattus norvegicus
Source: Rat Genome Database disease ontology annotations
Evidence codes: ISO sequence orthology; ISS sequence or structural similarity

Genes annotated directly (2):
- Col1a1 (collagen type I alpha 1 chain): ISO from ClinVar PMID:18311573
- Col11a1 (collagen type XI alpha 1 chain): ISO from CTD; ISO from OMIM; ISO from ClinVar PMID:10486316; 1 more

Disease: Stickler syndrome 2
A Stickler syndrome that has material basis in heterozygous mutation in the COL11A1 gene on chromosome 1p21.
Identifier: DOID:0080675
Synonyms: Stickler syndrome, beaded vitreous type; Stickler syndrome, type 2; Stickler Syndrome, Type II; Stickler syndrome, vitreous type 2; STL2
Parent terms: is a autosomal dominant disease; is a Stickler syndrome; is a vitreous detachment
